pimr134
Danio rerio, FishEnrichr library GO Biological Process 2018

Set type: genes annotated to a Gene Ontology biological process

Genes (53):
pimr151, LOC101883541, ddb1, supv3l1, si:ch211-165a10, mif, kdr, pimr135, tiprl, pimr166, kita, pimr131, pimr147, snx7, pimr145, rhoab, pimr144, pimr159, pimr133, birc5b, ek1, pimr130, ube2z, ogg1, pimr140,
tuba1a, pimr150, pimr156, xrcc5, pimr152, gper1, pimr158, pimr142, ephb2b, pimr136, kitb, birc5a, LOC796099, cdk10, pimr138, ngfb, mcl1b, pimr141, pimr167, pimr146, ephb2a, pimr154, pimr153, pimr132, acd,
pimr165, pimr148, ngfa
